# Liver Neoplasms, Experimental

Organism: Homo sapiens
Source: DisGeNET, all sources
Class: Neoplastic Process; Experimental Model of Disease

Score 0.3 or more (110):
- CCND1 (cyclin D1)
- GJB1 (gap junction protein beta 1)
- GSTP1 (glutathione S-transferase pi 1)
- MMP2 (matrix metallopeptidase 2)
- MYC (MYC proto-oncogene, bHLH transcription factor)
- TGFA (transforming growth factor alpha)
- TP53 (tumor protein p53)
- AFP (alpha fetoprotein)
- ALAS2 (5'-aminolevulinate synthase 2)
- APOA4 (apolipoprotein A4)
- APOC2 (apolipoprotein C2)
- FAS (Fas cell surface death receptor)
- ATP7A (ATPase copper transporting alpha)
- ATP7B (ATPase copper transporting beta)
- BAK1 (BCL2 antagonist/killer 1)
- BCL2 (BCL2 apoptosis regulator)
- BCL2L1 (BCL2 like 1)
- CD63 (CD63 molecule)
- CDH1 (cadherin 1)
- SLC31A1 (solute carrier family 31 member 1)
- CP (ceruloplasmin)
- CTNNB1 (catenin beta 1)
- CYP1A2 (cytochrome P450 family 1 subfamily A member 2)
- CYP2E1 (cytochrome P450 family 2 subfamily E member 1)
- ENO2 (enolase 2)
- F12 (coagulation factor XII)
- FOXM1 (forkhead box M1)
- GLUL (glutamate-ammonia ligase)
- GRP (gastrin releasing peptide)
- HGF (hepatocyte growth factor)
- HRAS (HRas proto-oncogene, GTPase)
- IL6 (interleukin 6)
- JAK2 (Janus kinase 2)
- KDR (kinase insert domain receptor)
- KRAS (KRas proto-oncogene, GTPase)
- MET (MET proto-oncogene, receptor tyrosine kinase)
- MFGE8 (milk fat globule EGF and factor V/VIII domain containing)
- CXCL9 (C-X-C motif chemokine ligand 9)
- PRDX1 (peroxiredoxin 1)
- PML (PML nuclear body scaffold)
- PPAT (phosphoribosyl pyrophosphate amidotransferase)
- MAPK1 (mitogen-activated protein kinase 1)
- MAPK3 (mitogen-activated protein kinase 3)
- RB1 (RB transcriptional corepressor 1)
- CCL20 (C-C motif chemokine ligand 20)
- SOX4 (SRY-box transcription factor 4)
- SPP1 (secreted phosphoprotein 1)
- SQLE (squalene epoxidase)
- STAT3 (signal transducer and activator of transcription 3)
- TEK (TEK receptor tyrosine kinase)
- TGFB1 (transforming growth factor beta 1)
- TK1 (thymidine kinase 1)
- TNF (tumor necrosis factor)
- IKBKG (inhibitor of nuclear factor kappa B kinase regulatory subunit gamma)
- SOCS1 (suppressor of cytokine signaling 1)
- TNFRSF10B (TNF receptor superfamily member 10b)
- TSC22D1 (TSC22 domain family member 1)
- RGN (regucalcin)
- NR1I3 (nuclear receptor subfamily 1 group I member 3)
- RRAS2 (RAS related 2)
- CCNDBP1 (cyclin D1 binding protein 1)
- BBC3 (BCL2 binding component 3)
- MPEG1 (macrophage expressed 1)
- H19 (H19 imprinted maternally expressed transcript)
- MIRLET7B (microRNA let-7b)
- MIRLET7D (microRNA let-7d)
- MIRLET7E (microRNA let-7e)
- MIRLET7I (microRNA let-7i)
- MIR10A (microRNA 10a)
- MIR125A (microRNA 125a)
- MIR145 (microRNA 145)
- MIR18A (microRNA 18a)
- MIR181C (microRNA 181c)
- MIR183 (microRNA 183)
- MIR186 (microRNA 186)
- MIR195 (microRNA 195)
- MIR200B (microRNA 200b)
- MIR206 (microRNA 206)
- MIR212 (microRNA 212)
- MIR221 (microRNA 221)
- MIR26B (microRNA 26b)
- MIR301A (microRNA 301a)
- MIR30A (microRNA 30a)
- MIR30B (microRNA 30b)
- MIR30D (microRNA 30d)
- MIR30E (microRNA 30e)
- MIR34A (microRNA 34a)
- MIR98 (microRNA 98)
- MIR99B (microRNA 99b)
- MIR324 (microRNA 324)
- MIR331 (microRNA 331)
- MIR335 (microRNA 335)
- MIR338 (microRNA 338)
- MIR339 (microRNA 339)
- MIR340 (microRNA 340)
- MIR196B (microRNA 196b)
- MIR383 (microRNA 383)
- MIR429 (microRNA 429)
- MIR409 (microRNA 409)
- MIR181D (microRNA 181d)
- MIR505 (microRNA 505)
- MIR483 (microRNA 483)
- MIR539 (microRNA 539)
- MIR598 (microRNA 598)
- MIR92B (microRNA 92b)
- MIR652 (microRNA 652)
- MIR671 (microRNA 671)
- MIR300 (microRNA 300)
- MIR708 (microRNA 708)
- MIR760 (microRNA 760)

Score 0.1 to 0.3 (42):
- ADSL (adenylosuccinate lyase)
- BIRC5 (baculoviral IAP repeat containing 5)
- ARRB2 (arrestin beta 2)
- CA3 (carbonic anhydrase 3)
- CAD (carbamoyl-phosphate synthetase 2, aspartate transcarbamylase, and dihydroorotase)
- CCNB1 (cyclin B1)
- CDKN1A (cyclin dependent kinase inhibitor 1A)
- CPS1 (carbamoyl-phosphate synthase 1)
- CYP1A1 (cytochrome P450 family 1 subfamily A member 1)
- CYP2A7 (cytochrome P450 family 2 subfamily A member 7)
- CYP2C8 (cytochrome P450 family 2 subfamily C member 8)
- CYP2F1 (cytochrome P450 family 2 subfamily F member 1)
- CYP3A5 (cytochrome P450 family 3 subfamily A member 5)
- DHODH (dihydroorotate dehydrogenase (quinone))
- NQO1 (NAD(P)H quinone dehydrogenase 1)
- DTYMK (deoxythymidylate kinase)
- EPHX1 (epoxide hydrolase 1)
- GJB2 (gap junction protein beta 2)
- HTR2C (5-hydroxytryptamine receptor 2C)
- IGF2 (insulin like growth factor 2)
- IGF2R (insulin like growth factor 2 receptor)
- INSR (insulin receptor)
- MMP9 (matrix metallopeptidase 9)
- NOS2 (nitric oxide synthase 2)
- NOTCH1 (notch receptor 1)
- SERPINA1 (serpin family A member 1)
- PPP2CA (protein phosphatase 2 catalytic subunit alpha)
- MAP2K1 (mitogen-activated protein kinase kinase 1)
- RAD51 (RAD51 recombinase)
- RRM1 (ribonucleotide reductase catalytic subunit M1)
- RXRA (retinoid X receptor alpha)
- VIM (vimentin)
- XDH (xanthine dehydrogenase)
- KAT6A (lysine acetyltransferase 6A)
- HAT1 (histone acetyltransferase 1)
- AGPS (alkylglycerone phosphate synthase)
- ABCB11 (ATP binding cassette subfamily B member 11)
- RIDA (reactive intermediate imine deaminase A)
- PEMT (phosphatidylethanolamine N-methyltransferase)
- PTGR1 (prostaglandin reductase 1)
- MIR26A1 (microRNA 26a-1)
- MIR371A (microRNA 371a)

UMLS: C0023904
